MAFA
Homo sapiens, Harmonizome dataset Pathway Commons Protein-Protein Interactions

v-maf avian musculoaponeurotic fibrosarcoma oncogene homolog A. MAFA is a transcription factor that binds RIPE3b, a conserved enhancer element that regulates pancreatic beta cell-specific expression of the insulin gene (INS; MIM 176730) (Olbrot et al., 2002 [PubMed 12011435]).[supplied by OMIM, Mar 2008] (NCBI Entrez Gene Database, 389692)

Link: http://www.ncbi.nlm.nih.gov/gene/389692
Set type: interacting protein
Association: protein-protein associations from low-throughput or high-throughput protein-protein interaction data
Measurement: association by data aggregation

Genes (8):
- MAF (MAF bZIP transcription factor)
- MAP3K1 (mitogen-activated protein kinase kinase kinase 1)
- MAPK1 (mitogen-activated protein kinase 1)
- MAPK14 (mitogen-activated protein kinase 14)
- NEUROD1 (neuronal differentiation 1)
- PDX1 (pancreatic and duodenal homeobox 1)
- SUMO1 (small ubiquitin like modifier 1)
- UBC (ubiquitin C)
